FOXM1 23109430 CHIPSEQ U2OS HUMAN
Homo sapiens, ChEA3, literature ChIP-seq library

Content: genes bound by the factor in one published ChIP-seq study

Putative targets (250):
REEP4, FAM53C, SUN2, TMPO, ASXL1, RBBP5, ZNF542P, RACGAP1, ASPM, MAD2L1BP, NUCKS1, TXNIP, METTL13, GBA1, UBE2C, IP6K2, CDK1, MXD3, KIF24, ZNF19, DYNLL1, CDKN2D, RCCD1, TPX2, GTF3C5,
POLG, CDK19, GRK6, CCNG2, KIF14, QSER1, CPPED1, DYNLL2, SACK1D, UBE2S, KLHDC4, ZMYND8, CDCA8, NUSAP1, CEP55, CCNA2, ATAD2, NAV2, ZBTB5, DEPDC1, SCLT1, PCNT, H2AC11, PDK2, PHF19,
MED27, COL22A1, SFPQ, TACO1, JPT1, RND1, MTMR14, ZNF507, PIM1, MAFB, GNA12, TSPYL2, NCAPD2, PIF1, AURKB, STK11, UBXN11, METTL15, KRAS, EMC9, FBXO5, LBR, H2AX, SEMA4B, UCP2,
ELMO1, SRSF5, SMAD6, MIR130A, CDKN3, HSPA13, H1-10, KIF23, KIF20A, LGALS3, TUBB4B, HJURP, PPP1R10, KDM4A, APOLD1, DZIP3, CDCA2, TMEM129, KIF18A, SNTB1, KIF20B, NUF2, IER5L, ZNF785, BTN2A1,
AIMP2, PAK4, TROAP, ATF7IP, KIFC1, ASPH, CKAP2, NUP98, PXDNL, BRIP1, TTF2, CEP192, SF3B3, SPAG5, UBALD2, TUBA1C, HYLS1, CKAP5, SNHG10, SKA2, GTSE1-DT, WBP1, ARHGAP24, TTK, PI4K2A,
MIR301B, LGALS1, PKD1, NEK2, RNFT2, ARHGAP11B, SMAD3, ZNF165, SVIL, PPM1B, ARF6, KPNA2, SGO1, DLGAP5, RFWD3, NCAPH, NLGN1, PRC1, FZR1, EIF3B, PTTG1, PLK1, SNORA50C, TRIM59, KIF18B,
ARHGAP11A, PIM3, LMNB2, H2AZ1, MIR198, TGIF1, NEURL1B, ARL6IP1, HNRNPA2B1, RHOQ, PGP, FAM110A, ESPL1, SS18, GAS2L3, USP13, STK17A, KBTBD2, MIR1260B, CNIH4, DTYMK, HMGB2, SNIP1, COX8A, WDPCP,
ENC1, NSUN5P2, MIR3610, LSM5, EIF2AK3, ANP32E, FLRT2, CDC25B, MAFK, CNTRL, SPTB, TAF8, ECT2, PLA2G15, ARL4A, TIPE1, ZNF529, CALM2, DCLRE1C, CNOT1, RAP2A, DNAJB14, AURKA, PIMREG, CCNB2,
CCNF, HMMR, CENPF, FKBP2, STK17B, TUBB2A, FAM111A, SETD6, FBXL20, MTCL2, CCNB1, INCENP, SPC25, MIS18BP1, WEE1, PTMS, TMBIM6, CKAP2L, CDC20, RRM2, KPNB1, RAB8A, HP1BP3, RNF26, MZT1,
AP1G1, NFYB, GPSM2, TAF5, LMNB1, WARS2, CENPA, CHEK2, TOP2A, DHRS7B, PTGR3, DEPDC1B, BAALC, FNBP4, SNX5, PTPRJ, KIF2C, CIT, MKI67, CCDC85C, KIF11, TNK2, USP19, TATDN1, ODF2
